positive regulation of SNARE complex assembly
Homo sapiens, Gene Ontology annotations

Any process that increases the frequency, rate or extent of assembly of the SNARE complex. The SNARE complex is a protein complex involved in membrane fusion; a stable ternary complex consisting of a four-helix bundle, usually formed from one R-SNARE and three Q-SNAREs with an ionic layer sandwiched between hydrophobic layers.

Identifier: GO:0035543
Parent terms: is a positive regulation of protein-containing complex assembly; is a positive regulation of vesicle fusion; is a regulation of SNARE complex assembly
Regulates: positively regulates SNARE complex assembly
Aspect: biological process
Evidence codes: IDA direct assay

Genes annotated directly (1):
- SNCA (synuclein alpha): involved in, IDA PMID:20798282
